Disease: Lynch syndrome
Species: Xenopus tropicalis
Database: Alliance of Genome Resources disease annotations
Description: A syndrome that is characterized by an increased risk for colon cancer and cancers of the endometrium, ovary, stomach, small intestine, hepatobiliary tract, urinary tract, brain, and skin and has material basis in mutation of mismatch repair genes that increases the risk of many types of cancers.
Identifier: DOID:3883
Synonyms: APC-mutation negative familial colorectal cancer; familial nonpolyposis colon cancer; hereditary defective mismatch repair syndrome; hereditary non-polyposis colon cancer; hereditary nonpolyposis colon cancer; Hereditary non-polyposis colon cancer syndrome
Parent terms: is a autosomal dominant disease; is a Hereditary Neoplastic Syndromes; is a Colorectal Neoplasms; is a DNA Repair-Deficiency Disorders
Child terms with annotated genes: hereditary nonpolyposis colorectal cancer type 8 (2); Lynch syndrome 1 (1); hereditary nonpolyposis colorectal cancer type 5 (1); hereditary nonpolyposis colorectal cancer type 6 (1); hereditary nonpolyposis colorectal cancer type 2 (3); hereditary nonpolyposis colorectal cancer type 4 (1); hereditary nonpolyposis colorectal cancer type 7 (1)
Evidence codes: IEA electronic annotation

Associated genes (26):
- acvr2a (activin A receptor type 2A): implicated via orthology, IEA based on ACVR2A (Hsa)
- aste1 (asteroid homolog 1): implicated via orthology, IEA based on ASTE1 (Hsa)
- ca12 (carbonic anhydrase XII): marker via orthology, IEA based on CA12 (Hsa)
- ca2 (carbonic anhydrase 2): marker via orthology, IEA based on CA2 (Hsa)
- ca9 (carbonic anhydrase IX): marker via orthology, IEA based on CA9 (Hsa)
- e2f4 (E2F transcription factor 4): implicated via orthology, IEA based on E2F4 (Hsa)
- gstm1 (glutathione S-transferase mu 1): implicated via orthology, IEA based on GSTM1 (Hsa)
- gstt1 (glutathione S-transferase theta 1): implicated via orthology, IEA based on GSTT1 (Hsa)
- kras (KRAS proto-oncogene, GTPase): implicated via orthology, IEA based on KRAS (Hsa)
- marcks (myristoylated alanine-rich protein kinase C substrate): implicated via orthology, IEA based on MARCKS (Hsa)
- mlh1 (mutL homolog 1): implicated via orthology, IEA based on MLH1 (Hsa), MLH1 (Sce), Mlh1 (Mmu)
- mlh3 (mutL homolog 3): implicated via orthology, IEA based on MLH3 (Hsa)
- mre11 (MRE11 homolog, double strand break repair nuclease): implicated via orthology, IEA based on MRE11 (Hsa)
- msh2 (mutS homolog 2): implicated via orthology, IEA based on MSH2 (Hsa), MSH2 (Sce), Msh2 (Mmu); IEA based on MSH2 (Hsa)
- msh6 (mutS homolog 6): implicated via orthology, IEA based on MSH6 (Hsa), msh-6 (Cel)
- pms1 (PMS1 homolog 1, mismatch repair system component): implicated via orthology, IEA based on PMS1 (Hsa)
- pms2 (PMS1 homolog 2, mismatch repair system component): implicated via orthology, IEA based on PMS2 (Hsa)
- rnaset2 (ribonuclease T2): implicated via orthology, IEA based on RNASET2 (Hsa)
- slc22a6 (solute carrier family 22 (organic anion transporter), member 6): implicated via orthology, IEA based on SLC22A9 (Hsa)
- smad2 (SMAD family member 2): implicated via orthology, IEA based on SMAD2 (Hsa)
- smad3 (SMAD family member 3): implicated via orthology, IEA based on SMAD3 (Hsa)
- smad4 (SMAD family member 4): implicated via orthology, IEA based on SMAD4 (Hsa)
- taf1b (TATA-box binding protein associated factor, RNA polymerase I, B): implicated via orthology, IEA based on TAF1B (Hsa)
- tcf4 (transcription factor 4): implicated via orthology, IEA based on TCF4 (Hsa)
- tgfbr1 (transforming growth factor beta receptor I): implicated via orthology, IEA based on TGFBR1 (Hsa)
- tgfbr2 (transforming growth factor beta receptor 2): implicated via orthology, IEA based on TGFBR2 (Hsa)

Further genes annotated to more specific terms (2):
epcam fhit
